# Infantile CLN1 disease

Organism: Homo sapiens
Source: Orphanet rare diseases and associated genes

Associated genes (1):
- PPT1 (palmitoyl-protein thioesterase 1): disease-causing germline mutation(s), PMID:32412666 PMID:34733232 PMID:7637805

Identifier: ORPHA:699718
Parent terms: is a CLN1 disease
